GOBP_GAMMA_AMINOBUTYRIC_ACID_SECRETION_NEUROTRANSMISSION
Mus musculus, MSigDB 2026.2.Mm, GO biological process

gamma-aminobutyric acid secretion, neurotransmission

Exact source: GO:0061534

Members (5):
Best1 Crh Nf1 Pak1 Pnoc
